GO term: ciliary transition fiber
Species: Drosophila melanogaster
Database: Gene Ontology annotations
Description: A nine-bladed, propeller-like protein complex that links the distal end of the basal body and the cilium to the plasma membrane. Functions in protein sorting and gating (i.e. active and passive transport of proteins in and out of the cilium).
Identifier: GO:0097539
Synonyms: cilial transition fiber; cilial transition fibre; ciliary transition fibre; cilium transition fiber; cilium transition fibre
Parent terms: is a intracellular protein-containing complex; part of cilium
Aspect: cellular component
Evidence codes: IBA biological aspect of ancestor; IDA direct assay; IEA electronic annotation

Genes annotated directly (3):
- Cep89 (Centrosomal protein 89kDa): part of, IDA PMID:36669498; IBA
- twy (twitchy): part of, IDA PMID:36669498; IEA
- Cep164 (centrosomal protein 164): part of, IDA PMID:36669498
